# CAPRIN1

Organism: Homo sapiens
Source: miEAA, NPInter mature

microRNAs (82):
hsa-miR-101-3p, hsa-miR-892c-3p, hsa-miR-613, hsa-miR-520a-3p, hsa-miR-200a-3p, hsa-miR-20a-3p, hsa-miR-616-3p, hsa-miR-1237-3p, hsa-miR-548s, hsa-miR-606, hsa-miR-526b-3p, hsa-miR-508-3p, hsa-miR-1-3p, hsa-miR-141-3p, hsa-miR-877-3p, hsa-miR-1323, hsa-miR-448, hsa-miR-5195-3p, hsa-miR-302a-3p, hsa-miR-485-3p, hsa-miR-33a-3p, hsa-miR-3142, hsa-miR-199b-3p, hsa-miR-548t-5p, hsa-miR-551b-3p,
hsa-miR-548b-3p, hsa-miR-144-3p, hsa-miR-1267, hsa-miR-199a-3p, hsa-miR-4325, hsa-miR-19a-3p, hsa-miR-129-2-3p, hsa-miR-9-5p, hsa-miR-4303, hsa-miR-545-3p, hsa-miR-362-5p, hsa-miR-607, hsa-miR-548i, hsa-miR-140-3p, hsa-miR-548v, hsa-miR-19b-2-5p, hsa-miR-330-3p, hsa-miR-653-5p, hsa-miR-548o-3p, hsa-miR-670-3p, hsa-miR-634, hsa-miR-21-3p, hsa-miR-589-3p, hsa-miR-573, hsa-miR-454-3p,
hsa-miR-1283, hsa-miR-17-3p, hsa-miR-329-3p, hsa-miR-519d-3p, hsa-miR-2052, hsa-miR-96-3p, hsa-miR-192-3p, hsa-miR-548p, hsa-miR-614, hsa-miR-452-3p, hsa-miR-206, hsa-miR-106b-3p, hsa-miR-4676-3p, hsa-miR-19b-1-5p, hsa-miR-548d-3p, hsa-miR-6884-5p, hsa-miR-106a-3p, hsa-miR-586, hsa-miR-93-3p, hsa-miR-145-3p, hsa-miR-16-2-3p, hsa-miR-1301-3p, hsa-miR-649, hsa-miR-193b-3p, hsa-miR-1272,
hsa-miR-3125, hsa-miR-548k, hsa-miR-421, hsa-miR-2115-3p, hsa-miR-20b-3p, hsa-miR-1184, hsa-miR-1260b
